Organism: Mus musculus
Source: Gene Ontology annotations
Aspect: molecular function
Evidence codes: IBA biological aspect of ancestor; IEA electronic annotation; ISO sequence orthology

Genes annotated directly (3):
- Apoa1 (apolipoprotein A-I): enables, IEA; ISO
- Apoc3 (apolipoprotein C-III): enables, IBA; ISO
- Apoa2 (apolipoprotein A-II): enables, IEA; ISO

GO term: high-density lipoprotein particle receptor binding
Binding to a high-density lipoprotein receptor.
Identifier: GO:0070653
Synonyms: HDL receptor binding; high-density lipoprotein receptor binding
Parent terms: is a lipoprotein particle receptor binding
